abnormal enterocyte proliferation
Mus musculus (genes given as human orthologs), Harmonizome dataset MPO Gene-Phenotype Associations

anomaly in the ability of the enterocyte cell population to undergo expansion by cell division (Mammalian Phenotype Ontology, MP_0008883)

Link: http://www.informatics.jax.org/searches/Phat.cgi?id=MP:0008883
Set type: phenotype
Association: gene-phenotype associations from phenotyping studies of knockout mice
Measurement: association by various assays depending on phenotype

Genes (23):
ESR2, TLR4, TCF7L2, MUC2, VIPR1, NLRP6, NRIP1, MAP3K8, MYC, THRA, APC, TERC, ITGB4, B3GNT6, ADAM17, EPCAM, TMPO, FADS1, FPR2, GUCA2A, CLDN15, SAV1, HPRT1
